phosphatidylinositol-4,5-bisphosphate 5-phosphatase activity
Homo sapiens, Gene Ontology annotations

Catalysis of the reaction: 1-phosphatidyl-1D-myo-inositol 4,5-bisphosphate + H2O = 1-phosphatidyl-1D-myo-inositol 4-phosphate + phosphate.

Identifier: GO:0004439
Synonyms: PI(4,5)P2 5-phosphatase activity
Parent terms: is a phosphatidylinositol phosphate 5-phosphatase activity; is a phosphatidylinositol-4,5-bisphosphate phosphatase activity
Aspect: molecular function
Evidence codes: EXP inferred from experiment; IBA biological aspect of ancestor; IDA direct assay; IEA electronic annotation; IMP mutant phenotype; ISS sequence or structural similarity; TAS traceable author statement

Genes annotated directly (9):
- FIG4 (FIG4 phosphoinositide 5-phosphatase): enables, EXP PMID:17556371; IEA
- INPP5B (inositol polyphosphate-5-phosphatase B): enables, IDA PMID:7721860; IEA; IBA
- INPP5D (inositol polyphosphate-5-phosphatase D): enables, EXP PMID:10764818; IEA
- INPP5E (inositol polyphosphate-5-phosphatase E): enables, EXP PMID:10764818; EXP PMID:19668216; TAS; IEA; 1 more
- INPP5J (inositol polyphosphate-5-phosphatase J): enables, IEA; IBA
- INPP5K (inositol polyphosphate-5-phosphatase K): enables, EXP PMID:10753883; IMP PMID:28190456; IEA; IBA
- OCRL (OCRL inositol polyphosphate-5-phosphatase): enables, EXP PMID:10764818; EXP PMID:15474001; TAS PMID:7761412; EXP PMID:9430698; 3 more
- SYNJ1 (synaptojanin 1): enables, IDA PMID:18093523; IMP PMID:18591654; IMP PMID:23804563; IMP (has input 1-phosphatidyl-1D-myo-inositol 4,5-bisphosphate(5-); has input 1,2-dioctanoyl-sn-glycero-3-phospho-(1D-myo-inositol-4,5-bisphosphate)(5-); has input 1-phosphatidyl-1D-myo-inositol 3,4,5-trisphosphate(7-); has input 1-phosphatidyl-1D-myo-inositol 4-phosphate(3-)) PMID:27435091; 7 more
- SYNJ2 (synaptojanin 2): enables, IDA PMID:12699622; TAS; IEA; ISS; 1 more
